# lysosome (M209)

Organism: Homo sapiens
Source: Blood transcription modules (Li and others, 2014)

Genes (10):
- CD68 (CD68 molecule)
- CTSB (cathepsin B)
- CTSL (cathepsin L)
- CTSV (cathepsin V)
- CTSZ (cathepsin Z)
- FUCA1 (alpha-L-fucosidase 1)
- GM2A (ganglioside GM2 activator)
- GNS (glucosamine (N-acetyl)-6-sulfatase)
- PSAP (prosaposin)
- SORT1 (sortilin 1)
